Gene set: prostaglandin biosynthetic process
Species: Homo sapiens
Database: Harmonizome dataset GO Biological Process Annotations
Description: The chemical reactions and pathways resulting in the formation of prostaglandins, any of a group of biologically active metabolites which contain a cyclopentane ring. (Gene Ontology, GO_0001516)
Link: http://amigo.geneontology.org/amigo/term/GO:0001516
Set type: biological process
Association: gene-biological process associations from curated gene annotations
Measurement: association by literature curation

Genes (14):
CD74 EDN1 EDN2 MIF PLA2G4F PNPLA8 PRXL2B PTGDS PTGES PTGES2 PTGES3 PTGIS PTGS1 PTGS2
